# Neonatal adrenoleukodystrophy

Organism: Homo sapiens
Source: Enrichr library Rare Diseases GeneRIF Gene Lists
Set type: genes associated with a disease
Resource: https://www.ncbi.nlm.nih.gov/gene/about-generif

Genes (84):
ABCD1 ABCD2 ABCD3 ABCD4 ACOX1 ACOX2 ACSBG1 ACSBG2 ADM AGPS AGXT ALDH3A2 AMACR BCAP31 CASP1 CAT CBS CHIT1 COL11A1 CTNNB1 CUL4A DAO DAOA DAOA-AS1 DCTN2
DDB1 DHFR DNM1L EIF2B2 ELOVL1 EPAS1 F8 FAR1 FFAR1 GNPAT GRID2 HK1 IL1B MEFV MFF MIR196A1 MPV17 MSRB2 MTHFR MTR MTRR MVK NDRG1 NLRP3 OCTN3
PDHA1 PEX1 PEX10 PEX11B PEX12 PEX13 PEX14 PEX16 PEX19 PEX2 PEX26 PEX3 PEX5 PEX6 PEX7 PHYH PPARA PPARD PPARG PRKAA1 RAC1 RBX1 RHOA S100B SLC6A8
SNCA SNCB SOD2 SRD5A2 SZT2 TCF7L2 TNFRSF1A TRIM37 XIAP
